GO term: regulation of oxidative stress-induced intrinsic apoptotic signaling pathway
Species: Sus scrofa
Database: Gene Ontology annotations
Description: Any process that modulates the frequency, rate or extent of an oxidative stress-induced intrinsic apoptotic signaling pathway.
Identifier: GO:1902175
Synonyms: regulation of intrinsic apoptotic signaling pathway in response to oxidative stress
Parent terms: is a regulation of intrinsic apoptotic signaling pathway
Regulates: regulates intrinsic apoptotic signaling pathway in response to oxidative stress
Child terms with annotated genes: negative regulation of oxidative stress-induced intrinsic apoptotic signaling pathway (15); positive regulation of oxidative stress-induced intrinsic apoptotic signaling pathway (4); regulation of oxidative stress-induced neuron intrinsic apoptotic signaling pathway (11); regulation of intrinsic apoptotic signaling pathway in response to hydrogen peroxide (2)
Aspect: biological process
Evidence codes: IEA electronic annotation

Genes annotated directly (2):
- P4HB (prolyl 4-hydroxylase subunit beta): involved in, IEA
- UBQLN1 (ubiquilin 1): involved in, IEA

Further genes annotated to more specific terms (20):
SOD1, FBXW7, CTNNB1, NME5, PPIA, RACK1, TREM2, NONO, HIF1A, PRKN, ATF4, SOD2, HSPB1, WNT1, NFE2L2, FZD1, VNN1, PINK1, SFPQ, IL10
